hsv
Homo sapiens, Harmonizome dataset GeneRIF Biological Term Annotations

Set type: biological term
Association: gene-biological term associations from literature-supported statements describing functions of genes
Measurement: association by literature curation

Genes (25):
TRAF6, IRF7, AKT1, SIAH1, IL15, USP7, TLR2, TNKS, CASP8, CAMP, TNFRSF14, ATRX, CD209, IL10, STAT3, EGR1, ATM, IFIH1, IL21, IFNG, NECTIN1, IFI16, EIF3M, LTF, MAG
